Organism: Homo sapiens
Source: MSigDB 2026.2.Hs, GO biological process

Members (139):
- ABCA1 (ATP binding cassette subfamily A member 1)
- ABL1 (ABL proto-oncogene 1, non-receptor tyrosine kinase)
- ABL2 (ABL proto-oncogene 2, non-receptor tyrosine kinase)
- ABR (ABR activator of RhoGEF and GTPase)
- ABRA (actin binding Rho activating protein)
- ADGRG1 (adhesion G protein-coupled receptor G1)
- ADRA2A (adrenoceptor alpha 2A)
- AGTR1 (angiotensin II receptor type 1)
- AKAP13 (A-kinase anchoring protein 13)
- APOA1 (apolipoprotein A1)
- APOC3 (apolipoprotein C3)
- APOE (apolipoprotein E)
- ARHGAP1 (Rho GTPase activating protein 1)
- ARHGAP20 (Rho GTPase activating protein 20)
- ARHGAP27 (Rho GTPase activating protein 27)
- ARHGAP29 (Rho GTPase activating protein 29)
- ARHGAP30 (Rho GTPase activating protein 30)
- ARHGAP35 (Rho GTPase activating protein 35)
- ARHGAP4 (Rho GTPase activating protein 4)
- ARHGAP5 (Rho GTPase activating protein 5)
- ARHGAP6 (Rho GTPase activating protein 6)
- ARHGDIA (Rho GDP dissociation inhibitor alpha)
- ARHGDIB (Rho GDP dissociation inhibitor beta)
- ARHGDIG (Rho GDP dissociation inhibitor gamma)
- ARHGEF1 (Rho guanine nucleotide exchange factor 1)
- ARHGEF10 (Rho guanine nucleotide exchange factor 10)
- ARHGEF11 (Rho guanine nucleotide exchange factor 11)
- ARHGEF12 (Rho guanine nucleotide exchange factor 12)
- ARHGEF15 (Rho guanine nucleotide exchange factor 15)
- ARHGEF16 (Rho guanine nucleotide exchange factor 16)
- ARHGEF18 (Rho/Rac guanine nucleotide exchange factor 18)
- ARHGEF2 (Rho/Rac guanine nucleotide exchange factor 2)
- ARHGEF28 (Rho guanine nucleotide exchange factor 28)
- ARHGEF3 (Rho guanine nucleotide exchange factor 3)
- ARHGEF5 (Rho guanine nucleotide exchange factor 5)
- ARHGEF7 (Rho guanine nucleotide exchange factor 7)
- ARRB1 (arrestin beta 1)
- BCR (BCR activator of RhoGEF and GTPase)
- C15orf62 (chromosome 15 open reading frame 62)
- CCDC125 (coiled-coil domain containing 125)
- CCL19 (C-C motif chemokine ligand 19)
- CCR7 (C-C motif chemokine receptor 7)
- CDC42EP1 (CDC42 effector protein 1)
- CDC42EP2 (CDC42 effector protein 2)
- CDC42EP3 (CDC42 effector protein 3)
- CDC42EP4 (CDC42 effector protein 4)
- CDC42EP5 (CDC42 effector protein 5)
- CDC42SE1 (CDC42 small effector 1)
- CDC42SE2 (CDC42 small effector 2)
- CDH13 (cadherin 13)
- CELSR1 (cadherin EGF LAG seven-pass G-type receptor 1)
- CFL1 (cofilin 1)
- CHORDC1 (cysteine and histidine rich domain containing 1)
- COL1A2 (collagen type I alpha 2 chain)
- COL3A1 (collagen type III alpha 1 chain)
- CSNK1A1 (casein kinase 1 alpha 1)
- CTNNAL1 (catenin alpha like 1)
- CUL3 (cullin 3)
- DLC1 (DLC1 Rho GTPase activating protein)
- DOCK10 (dedicator of cytokinesis 10)
- DOCK11 (dedicator of cytokinesis 11)
- DOCK6 (dedicator of cytokinesis 6)
- DOCK7 (dedicator of cytokinesis 7)
- DOCK8 (dedicator of cytokinesis 8)
- DOCK9 (dedicator of cytokinesis 9)
- EPS8 (EGFR pathway substrate 8, signaling adaptor)
- EPS8L1 (EPS8 signaling adaptor L1)
- EPS8L2 (EPS8 signaling adaptor L2)
- EPS8L3 (EPS8 signaling adaptor L3)
- ERBB2 (erb-b2 receptor tyrosine kinase 2)
- F11R (F11 receptor)
- F2R (coagulation factor II thrombin receptor)
- F2RL1 (F2R like trypsin receptor 1)
- FERMT2 (FERM domain containing kindlin 2)
- FLCN (folliculin)
- FXR1 (FMR1 autosomal homolog 1)
- GIPC1 (GIPC PDZ domain containing family member 1)
- GNA12 (G protein subunit alpha 12)
- GNA13 (G protein subunit alpha 13)
- GPR4 (G protein-coupled receptor 4)
- GPR55 (G protein-coupled receptor 55)
- HEG1 (heart development protein with EGF like domains 1)
- ITGA3 (integrin subunit alpha 3)
- KANK1 (KN motif and ankyrin repeat domains 1)
- KANK2 (KN motif and ankyrin repeat domains 2)
- KCTD10 (potassium channel tetramerization domain containing 10)
- KCTD13 (potassium channel tetramerization domain containing 13)
- LIMK1 (LIM domain kinase 1)
- LPAR1 (lysophosphatidic acid receptor 1)
- LRRK2 (leucine rich repeat kinase 2)
- MCF2L (MCF.2 cell line derived transforming sequence like)
- MIR21 (microRNA 21)
- MIR223 (microRNA 223)
- MYO6 (myosin VI)
- MYO9B (myosin IXB)
- MYOC (myocilin)
- NET1 (neuroepithelial cell transforming 1)
- NGFR (nerve growth factor receptor)
- NRP1 (neuropilin 1)
- NTN1 (netrin 1)
- OPHN1 (oligophrenin 1)
- PDPN (podoplanin)
- PHACTR4 (phosphatase and actin regulator 4)
- PIN1 (peptidylprolyl cis/trans isomerase, NIMA-interacting 1)
- PKP4 (plakophilin 4)
- PLXNB1 (plexin B1)
- PRAG1 (PEAK1 related, kinase-activating pseudokinase 1)
- PTH (parathyroid hormone)
- RAC1 (Rac family small GTPase 1)
- RACGAP1 (Rac GTPase activating protein 1)
- RAF1 (Raf-1 proto-oncogene, serine/threonine kinase)
- RALBP1 (ralA binding protein 1)
- RASIP1 (Ras interacting protein 1)
- RHOA (ras homolog family member A)
- RHOB (ras homolog family member B)
- RHOD (ras homolog family member D)
- RHOG (ras homolog family member G)
- RIPOR1 (RHO family interacting cell polarization regulator 1)
- RIPOR2 (RHO family interacting cell polarization regulator 2)
- RIT2 (Ras like without CAAX 2)
- ROBO1 (roundabout guidance receptor 1)
- ROCK1 (Rho associated coiled-coil containing protein kinase 1)
- ROCK2 (Rho associated coiled-coil containing protein kinase 2)
- ROPN1B (rhophilin associated tail protein 1B)
- RTKN (rhotekin)
- RTN4R (reticulon 4 receptor)
- SCAI (suppressor of cancer cell invasion)
- SEMA4D (semaphorin 4D)
- SH3BP4 (SH3 domain binding protein 4)
- SHTN1 (shootin 1)
- STARD13 (StAR related lipid transfer domain containing 13)
- STARD8 (StAR related lipid transfer domain containing 8)
- SYNPO2 (synaptopodin 2)
- SYNPO2L (synaptopodin 2 like)
- TAGAP (T cell activation RhoGTPase activating protein)
- TAX1BP3 (Tax1 binding protein 3)
- TEK (TEK receptor tyrosine kinase)
- TNFAIP1 (TNF alpha induced protein 1)
- WAS (WASP actin nucleation promoting factor)

Gene list: GOBP_RHO_PROTEIN_SIGNAL_TRANSDUCTION
Rho protein signal transduction
Exact source: GO:0007266
